Organism: Gallus gallus
Source: Gene Ontology annotations
Aspect: biological process
Evidence codes: IBA biological aspect of ancestor; IEA electronic annotation; IEP expression pattern; ISA sequence alignment; ISM sequence model; ISS sequence or structural similarity

Genes annotated directly (8):
- PBX4 (PBX homeobox 4): involved in, IBA
- RAB18 (RAB18, member RAS oncogene family): involved in, ISS
- TGFB2 (transforming growth factor beta 2): involved in, IEP PMID:8167376; ISS; IEA; ISA PMID:10401723
- MEIS1 (Meis homeobox 1): involved in, IBA
- SIX3 (SIX homeobox 3): involved in, IBA; IEA; ISS
- TGFBR2 (transforming growth factor beta receptor 2): involved in, IEP PMID:8167376
- RBP4 (retinol binding protein 4): involved in, ISM PMID:11738088
- MEIS2 (Meis homeobox 2): involved in, IBA

Genes annotated directly: involved in, IEA (17):
A0A8V0YYM3, ADAMTS18, ATF6B, BMP6, BMP7, CPAMD8, FGF9, FREM2, MAB21L1, MAB21L2, PMEL, PXDN, SCO2, SH3PXD2B, SLC39A5, SMOC1, TYRP1

Further genes annotated to more specific terms (106):
A0A8V0XVE9, A0A8V0XXN4, A0A8V0XY91, A0A8V0YC42, A0A8V0Z537, ACHE, ACTL6A, AGTPBP1, ALDH1A3, ANGPTL7, ATF4, ATOH7, BCL2, BFSP1, BMPR2, BSG, CACNA1C, CASP6, CEP290, CHD7, CLDN19, CNGA3, COL4A1, COL5A1, CRB1,
CRB2, CRYAA, CRYBA1, CRYBA2, CRYBA4, CRYBB1, CRYBB2, CRYBB3, CRYBG3, CRYGN, CYP1B1, DCX, DLL1, DRD2, DSCAM, DSCAML1, DZANK1, EFEMP1, EPHA2, FABP7, FBN1, FBN2, FGF2, FOXN4, FZD4,
GPM6A, HDAC1, HIPK2, IFT122, INHBA, INS, KDM2B, LAMA1, LAMA4, LHX1, LOC107054425, LOC121107692, LRP5, MED1, MEGF11, MFAP2, MFAP5, NEUROD1, NEUROD4, NF2, NHS, OPN4, OPN5, PAX6, PDGFRB,
PHACTR4, PRICKLE1, PROM1, PROX1, PRPH2, PTF1A, RORB, SAMD7, SAXO6, SDK1, SDK2, SHH, SLC1A1, SMARCA4, SOX11, SOX12, STAT3, STRA6, TBC1D32, TBX2, TDRD7, TH, THY1, TMOD1, TSPAN12,
TWIST1, WNT2B, WNT3A, WNT7B, WNT9A, ZHX2

GO term: eye development
The process whose specific outcome is the progression of the eye over time, from its formation to the mature structure. The eye is the organ of sight.
Identifier: GO:0001654
Parent terms: is a sensory organ development; part of visual system development
Child terms with annotated genes: camera-type eye development (102); eye morphogenesis (49)
